Organism: Homo sapiens
Source: Harmonizome dataset GeneRIF Biological Term Annotations
Set type: biological term
Association: gene-biological term associations from literature-supported statements describing functions of genes
Measurement: association by literature curation

Genes (4):
SEPTIN3, SEPTIN2, SEPTIN6, SEPTIN7

Set: sept6
septin 6. This gene is a member of the septin family of GTPases. Members of this family are required for cytokinesis. One version of pediatric acute myeloid leukemia is the result of a reciprocal translocation between chromosomes 11 and X, with the breakpoint associated with the genes encoding the mixed-lineage leukemia and septin 2 proteins. This gene encodes four transcript variants encoding three distinct isoforms. An additional transcript variant has been identified, but its biological validity has not been determined. [provided by RefSeq, Jul 2008] (NCBI Entrez Gene Database, 23157)
